# acute myelomonocytic leukemia

Organism: Drosophila melanogaster
Source: Alliance of Genome Resources disease annotations
Evidence codes: IEA electronic annotation

An acute myeloid leukemia that is characterized by the proliferation of both neutrophil and monocyte precursors.

Associated genes (5):
- bur (burgundy): implicated via orthology, IEA based on GMPS (Hsa)
- Graf (GTPase regulator associated with FAK): implicated via orthology, IEA based on ARHGAP26 (Hsa)
- Bro (Brother): implicated via orthology, IEA based on CBFB (Hsa)
- Pvr (PDGF- and VEGF-receptor related): implicated via orthology, IEA based on FLT3 (Hsa)
- Bgb (Big brother): implicated via orthology, IEA based on CBFB (Hsa)

Identifier: DOID:0081082
Synonyms: acute myeloid leukemia, M4; Acute Myelomonocytic Leukemias; Naegeli-Type Myeloid Leukemia
Parent terms: is a acute myeloid leukemia
